NONMMUG044466
Mus musculus, miEAA, NPInter mature

microRNAs (7):
mmu-miR-31-5p, mmu-miR-335-5p, mmu-miR-670-3p, mmu-miR-342-3p, mmu-miR-7003-5p, mmu-miR-351-5p, mmu-miR-491-5p
